# PMC6151027-12864 2018 5080 MOESM5 ESM.xlsx-Insulin Resistance 28 AR-DEGs-Symbol AR

Organism: Homo sapiens
Source: Enrichr library Rummagene transcription factors
Set type: gene sets mined from supplementary tables of open-access papers
Resource: https://rummagene.com/

Genes (32):
ABHD5, ACHE, ACOX1, AMY1A, AMY1B, AMY1C, AMY2A, AMY2B, ATP2A2, CA13, CA2, CA9, CACNA1D, CPT1A, EGR1, GUCY1A1, HMGCR, HYOU1, IRS2, KLF11, LPL, NR0B2, NR1H4, OSMR, P2RY1,
PPARA, PPARGC1A, PPP1R3C, PTPN1, SMARCD3, UBE4B, UCHL3

Study: PMC6151027
